Organism: Caenorhabditis elegans
Source: Alliance of Genome Resources disease annotations
Evidence codes: IEA electronic annotation

Associated genes (5):
- nhr-48 (Nuclear hormone receptor family member nhr-48;Nuclear receptor domain-containing protein): implicated via orthology, IEA based on VDR (Hsa), Vdr (Mmu)
- nhr-8 (Nuclear hormone receptor family member nhr-8): implicated via orthology, IEA based on Vdr (Mmu)
- cyp-44A1 (putative cytochrome P450 CYP44): implicated via orthology, IEA based on CYP27B1 (Hsa), Cyp27b1 (Mmu)
- famk-1 (Extracellular serine/threonine protein kinase CeFam20): implicated via orthology, IEA based on Fam20c (Mmu)
- daf-12 (Nuclear hormone receptor HR3;Nuclear hormone receptor family member daf-12): implicated via orthology, IEA based on VDR (Hsa), Vdr (Mmu)

Further genes annotated to more specific terms (57):
clh-5, cyp-13A1, cyp-13A10, cyp-13A11, cyp-13A12, cyp-13A2, cyp-13A3, cyp-13A4, cyp-13A5, cyp-13A6, cyp-13A7, cyp-13A8, cyp-13B1, cyp-13B2, cyp-23A1, cyp-25A3, cyp-25A4, cyp-33A1, cyp-33B1, cyp-33C1, cyp-33C11, cyp-33C12, cyp-33C2, cyp-33C3, cyp-33C4,
cyp-33C5, cyp-33C6, cyp-33C7, cyp-33C8, cyp-33C9, cyp-33D1, cyp-33D3, cyp-33E1, cyp-33E2, cyp-34A1, cyp-34A10, cyp-34A2, cyp-34A5, cyp-34A6, cyp-34A7, cyp-34A8, cyp-34A9, cyp-35A1, cyp-35A2, cyp-35A3, cyp-35A4, cyp-35A5, cyp-35B1, cyp-35B2, cyp-35B3,
cyp-35C1, cyp-35D1, cyp-36A1, dach-1, let-756, nep-2, ZK563.2

Disease: rickets
A bone remodeling disease that has material basis in impaired mineralization or calcification of bones before epiphyseal closure due to deficiency or impaired metabolism of vitamin D, phosphorus or calcium which results in softening and deformity located in bone.
Identifier: DOID:10609
Synonyms: active rickets; rachitis; vitamin D hydroxylation-deficient rickets
Parent terms: is a bone remodeling disease; is a calcium metabolism disease; is a Metabolic Bone Diseases; is a Vitamin D Deficiency
Child terms with annotated genes: vitamin D-dependent rickets (57); Hypophosphatemic Rickets (5)
